# priapism

Organism: Homo sapiens
Source: Harmonizome dataset DISEASES Text-mining Gene-Disease Association Evidence Scores
Set type: disease
Association: gene-disease associations from automated text-mining of biomedical literature
Measurement: association by text-mining

A peripheral vascular disease characterized by blood trapped in the penis that is unable to drain. (Human Disease Ontology, DOID_9286)

Genes (60):
PDE5A, ADORA2B, ADA, NOS3, ROCK2, BET1, NPR1, GUCY2C, SRM, NR2C2, ROCK1P1, BATF2, HBB, HADHB, ROCK1, GNPTAB, GIPC1, HBD, FLNA, G6PD, RHOA, F5, TGFBR3, KL, LSS,
SCN2A, NEDD4, PAOX, S100A10, APOA1, ITGAV, SETD2, HMOX1, SETD1A, PROS1, TMEM11, GNAQ, F13A1, F2, SLC4A1, PIGA, KCNMA1, CILK1, ADORA2A, VASP, ADRA1D, ACKR1, COX5A, GLB1, MCM8,
ABCC1, HRH1, GPI, KLK3, F3, CYP2C9, SPARC, EDNRB, DNTT, TGFB1
